Organism: Homo sapiens
Source: Probes & Drugs

Targets (6):
- AKR1B1 (aldo-keto reductase family 1 member B): biochemical pActivity 4.64
- MMP2 (matrix metallopeptidase 2): biochemical pActivity 5.51
- AKR1C3 (aldo-keto reductase family 1 member C3): cellular pActivity 6.08
- TRPA1 (transient receptor potential cation channel subfamily A member 1): activator; biochemical pActivity 5.74
- PAK1 (p21 (RAC1) activated kinase 1): biochemical pActivity 4.6
- AKR1B10 (aldo-keto reductase family 1 member B10): biochemical pActivity 4.28

Compound: artepillin C
